# MED22

Organism: Homo sapiens
Source: miEAA, NPInter mature

microRNAs (5):
hsa-miR-425-5p, hsa-miR-331-3p, hsa-miR-423-5p, hsa-miR-149-3p, hsa-miR-214-5p
